cortisol biosynthetic process
Mus musculus, Gene Ontology annotations

The chemical reactions and pathways resulting in the formation of cortisol, the steroid hormone 11-beta-17,21-trihydroxypregn-4-ene-3,20-dione. Cortisol is synthesized from cholesterol in the adrenal gland and controls carbohydrate, fat and protein metabolism and has anti-inflammatory properties.

Identifier: GO:0034651
Synonyms: cortisol biosynthesis; cortisol formation; cortisol synthesis
Parent terms: is a glucocorticoid biosynthetic process; is a primary alcohol biosynthetic process; is a cortisol metabolic process; is a ketone biosynthetic process; is a olefinic compound biosynthetic process; is a tertiary alcohol biosynthetic process
Aspect: biological process
Evidence codes: IDA direct assay; IEA electronic annotation; IGI genetic interaction; IMP mutant phenotype; ISO sequence orthology

Genes annotated directly (5):
- Cacna1h (calcium channel, voltage-dependent, T type, alpha 1H subunit): involved in, ISO
- Cyp11b1 (cytochrome P450, family 11, subfamily b, polypeptide 1): involved in, IDA PMID:10671188; ISO
- Cyp17a1 (cytochrome P450, family 17, subfamily a, polypeptide 1): involved in, IEA; ISO; ISO PMID:17505056
- Cyp21a1 (cytochrome P450, family 21, subfamily a, polypeptide 1): involved in, IGI with UniProtKB:P08686 PMID:10602386; IMP PMID:7925109
- Hsd3b1 (hydroxy-delta-5-steroid dehydrogenase, 3 beta- and steroid delta-isomerase 1): involved in, ISO PMID:22654799
